Organism: Drosophila melanogaster
Source: Alliance of Genome Resources curated wild-type expression

Genes expressed here (26):
- Alas (Aminolevulinate synthase): (embryonic stage 16, RNA in situ) PMID:10601299; (embryonic stage 17, RNA in situ) PMID:10601299; 2 more
- aop (anterior open): (late extended germ band stage, immunohistochemistry) PMID:17785526; (embryonic stage 11, immunohistochemistry) PMID:17785526; 3 more
- ato (atonal): (embryonic stage 12, in situ reporter) PMID:17785526; (embryonic stage 11, in situ reporter) PMID:17785526; 3 more
- cato (cousin of atonal): (embryonic stage 11, RNA in situ); (embryonic stage 12, RNA in situ)
- chn (charlatan): (embryonic stage 12, RNA in situ); (embryonic stage 11, RNA in situ)
- Culd (CUB and LDLa domain): (embryonic stage 12, RNA in situ); (embryonic stage 11, RNA in situ)
- Dll (Distal-less): (embryonic stage 12, RNA in situ); (embryonic stage 11, RNA in situ)
- eya (eyes absent): (embryonic stage 12, immunohistochemistry) PMID:10357938; (late extended germ band stage, immunohistochemistry) PMID:10357938; 3 more
- eyg (eyegone): (embryonic stage 12, RNA in situ); (embryonic stage 11, RNA in situ)
- Fas2 (Fasciclin 2): (embryonic stage 12, immunohistochemistry) PMID:24385925; (embryonic stage 11, immunohistochemistry) PMID:24385925
- gl (glass): (embryonic stage 12, RNA in situ); (embryonic stage 11, RNA in situ)
- Kr (Kruppel): (embryonic stage 12, RNA in situ); (embryonic stage 11, RNA in situ)
- L (Lobe): (embryonic stage 12, RNA in situ); (embryonic stage 11, RNA in situ)
- ninaB (neither inactivation nor afterpotential B): (embryonic stage 16, RNA in situ) PMID:19889630; (embryonic stage 15, RNA in situ) PMID:19889630; 2 more
- nolo (no long nerve cord): (embryonic stage 11, RNA in situ); (embryonic stage 12, RNA in situ)
- peb (pebbled): (embryonic stage 12, RNA in situ); (embryonic stage 11, RNA in situ)
- pnt (pointed): (late extended germ band stage, immunohistochemistry) PMID:17785526; (embryonic stage 11, immunohistochemistry) PMID:17785526; 3 more
- Pph13 (PvuII-PstI homology 13): (embryonic stage 11, RNA in situ); (embryonic stage 12, RNA in situ); 2 more
- pros (prospero): (embryonic stage 12, RNA in situ); (embryonic stage 11, RNA in situ)
- Ptx1 (Ptx1): (embryonic stage 16, RNA in situ) PMID:9431811
- salm (spalt major): (embryonic stage 15, immunohistochemistry) PMID:24385925; (embryonic stage 12, immunohistochemistry) PMID:24385925; 2 more
- sens (senseless): (embryonic stage 12, immunohistochemistry) PMID:24385925; (embryonic stage 11, immunohistochemistry) PMID:24385925; 2 more
- shg (shotgun): (embryonic stage 12, RNA in situ); (embryonic stage 11, RNA in situ)
- toe (twin of eyg): (embryonic stage 11, RNA in situ); (embryonic stage 12, RNA in situ)
- toy (twin of eyeless): (embryonic stage 13, immunohistochemistry) PMID:19484263
- twit (target of wit): (embryonic stage 15, RNA in situ) PMID:22467519; (embryonic stage 14, RNA in situ) PMID:22467519

Structure: Bolwig organ primordium
Primordium of the embryo that gives rise to the larval Bolwig organ. It develops from the most posterior region of the visual primordium, remaining attached to the surface as the rest of the optic placode becomes internalized during stages 12-13 (Green et al., 1993). It consists of approximately 12 cells, which begin to differentiate into photoreceptors during stage 13 (Green et al., 1993). During stages 15-16, the photoreceptors move out of the epidermis and come to lie attached to the outer lining of the dorsal pouch (Green et al., 1993).
Identifier: FBbt:00005830
Synonyms: Bolwig's organ primordium; larval eye primordium; P1 BolOrg
Parent terms: is a primordium; is a anterior ectoderm derivative
